Disease: Krukenberg Tumor
Species: Homo sapiens
Database: DisGeNET, all sources
UMLS: C0022790
Class: Neoplastic Process

Score below 0.1, mostly text-mined (15):
CEACAM5, ALK, BRCA1, CEACAM3, CEACAM7, ATN1, FHIT, PSG2, CXCL12, TP53, CXCR4, SPINT2, PELP1, CD274, PGP
